PMC7373315-pntd.0008470.s011.docx-0-Up-regulated
Homo sapiens, Enrichr library Rummagene signatures

Study: PMC7373315
Set type: gene sets mined from supplementary tables of open-access papers
Resource: https://rummagene.com/

Labelled up (25):
- NMRAL1 (NmrA like redox sensor 1)
- SH3TC1 (SH3 domain and tetratricopeptide repeats 1)
- SNF8 (SNF8 subunit of ESCRT-II)
- CUEDC1 (CUE domain containing 1)
- NAIF1 (nuclear apoptosis inducing factor 1)
- NLRX1 (NLR family member X1)
- INKA1 (inka box actin regulator 1)
- DAB2 (DAB adaptor protein 2)
- PLEKHH3 (pleckstrin homology, MyTH4 and FERM domain containing H3)
- GPT2 (glutamic--pyruvic transaminase 2)
- ST8SIA5 (ST8 alpha-N-acetyl-neuraminide alpha-2,8-sialyltransferase 5)
- TMEM44 (transmembrane protein 44)
- EEPD1 (endonuclease/exonuclease/phosphatase family domain containing 1)
- NHERF1 (NHERF family PDZ scaffold protein 1)
- FAM217B (family with sequence similarity 217 member B)
- PPP1R16B (protein phosphatase 1 regulatory subunit 16B)
- GIMAP4 (GTPase, IMAP family member 4)
- TRANK1 (tetratricopeptide repeat and ankyrin repeat containing 1)
- ABHD10 (abhydrolase domain containing 10, depalmitoylase)
- MBP (myelin basic protein)
- GIMAP6 (GTPase, IMAP family member 6)
- ID3 (inhibitor of DNA binding 3)
- CYTH4 (cytohesin 4)
- GNPDA1 (glucosamine-6-phosphate deaminase 1)
- AVPI1 (arginine vasopressin induced 1)
